# lung large cell carcinoma

Organism: Caenorhabditis elegans
Source: Alliance of Genome Resources disease annotations
Evidence codes: IEA electronic annotation

Associated genes (5):
- acr-8 (AcetylCholine Receptor): marker via orthology, IEA based on CHRNA5 (Hsa)
- F38H4.4 (Tyrosine-protein phosphatase domain-containing protein): marker via orthology, IEA based on PTPN13 (Hsa)
- F55F8.7 (Protein-tyrosine-phosphatase): marker via orthology, IEA based on PTPN13 (Hsa)
- unc-38 (Acetylcholine receptor subunit alpha-type unc-38): marker via orthology, IEA based on CHRNA5 (Hsa)
- unc-63 (Acetylcholine receptor subunit alpha-type unc-63): marker via orthology, IEA based on CHRNA5 (Hsa)

Further genes annotated to more specific terms (3):
aat-1, aat-2, aat-3

Identifier: DOID:4556
Synonyms: large cell carcinoma of lung
Parent terms: is a lung non-small cell carcinoma; is a large cell carcinoma
Child terms with annotated genes: large cell neuroendocrine carcinoma (3)
